Transcription factor: NEUROD4 (neuronal differentiation 4)
Species: Homo sapiens
Database: ChEA3 tissue library, urinary
Content: genes co-expressed with the factor in samples of this tissue

Co-expressed genes (300):
DCX NEUROG1 DCT PPP1R17 GAP43 SLC17A6 PRL CHRNB3 STMN2 NHLH1 LAMP5 HBD NEUROD1 KLF2P1 IL17B BTBD17 CNTN2 GNG3 ATOH1 PLAC1 ARHGAP19-SLIT1 PLP1 DEUP1 DNTTIP2 EMC4
RP11-305B6.1 ADAM18 RPS27P22 NSG2 RP11-3L10.3 TMEM196 CCDC73 TNNC2 PRR32 RPL21P18 AC090602.2 C22orf31 TAGLN3 PNOC RXFP2 GNL2P1 RP11-404O13.4 RP11-3L10.2 RBM22P6 MCRIP2P1 PCDHA11 RP11-153I24.5 RP1-272E8.2 HNRNPA1P40 SALL4P2
OPN1MW3 RNF7 CBLL2 PACRGL RTN1 MGAT4C TOPORSLP ANKRD66 MYL11 AC152010.1 RP11-56P9.10 SPRR2F GRAMD4P3 OR5D17P OR4G3P FAR2P1 PPP1R26P2 ZNF669 P2RX3 PGM5P2 RP11-497J7.4 UTP23 RP11-153M7.3 PABPC1P8 CCL1
SRP19 RBMXL3 YWHAZP2 XKR9 RBP1 TMSB15B HERC2P8 HERC2P5 RP11-189G24.2 MAGEB4 METTL15P3 OLIG3 VWC2 MYT1L SYAP1 SPC25 DDX53 TECTB CFAP54 GOLGA8G FOXR2 OR8H1 ITIH6 PCDHA4 RP11-208P4.1
EBAG9 LRRC69 PCDHB2 UBTFL2 RP11-1081L13.3 SMIM19 MORC4 ADAM3A SAGE2P PHKBP1 CNGA2 OR4F8P RPS17P14 C4orf36 OR4A14P FNDC5 RP11-120I21.3 RAMAC COA8 ACTR3BP2 SLC5A7 NOL8P1 GFRA3 AE000660.4 ZIC4
CYSLTR1 MYF6 OR4F17 RP11-566K19.12 SLCO1A2 RP11-107P7.6 P3H4 ACBD7 GSG1 TRIM51EP SPINK9 LDHBP1 GYG2P1 DNAH9 ZKSCAN3 U82695.5 SCN10A LDHAL6CP GLIPR1L2 OR7E94P GOLGA6A TRIM51HP TPD52L3 PHAX SLC17A8
TBC1D8B RP11-313I2.5 ELL2P4 SPATA33 ZNF705G TCTN1 ADAM30 NUCB2 RPSAP59 TRIM64B KCNJ2 DRGX RP3-428A13.1 RPL7P44 ATP6V1G2 CHRNB4 ISL1 USP17L6P RP11-354K4.1 TYR EYS OR5D2P SDAD1 KCNJ3 ZNF583
SLC1A2 HCN1 MGAT4D HTN1 ARL16 TCEAL4 PCDH11Y ARHGAP22 RP1-13D10.5 LUZP4 SAGE4P RP5-998G20.1 CNGA3 GRAMD4P7 OR10D4P KCNE4 NPM1P40 ING3 GABRG3 RP11-467I20.3 OLFM3 DCAF8L1 RP11-324H7.1 CENPUP1 FAR2P2
ASCL1 RP11-111M22.2 POTEF ELOC CAMLG GLUD1P9 OR8K2P ASB3 OTOG PDCL3 PSG7 RP1-274L7.4 DPY19L2P2 ST18 SSBP2 TMEM212 OR4G1P RP11-75A9.1 FAM47C FTO OR6C71P AP000641.1 SAGE3P FFAR1 ZNF830
ASMT CRYBB2P1 TOGARAM2 SLC6A5 ZNF355P OR5AK3P RP11-310K10.1 C1orf105 CTC-479C5.11 OR5M1 PARP15 ZCCHC9 SPATA31D1 CES5AP1 KRT8P27 MESD RP11-313I2.7 RP11-471G13.5 CICP27 RGS8 OR4C45 LEO1 FAM217B MED9 LIM2
OR4C2P TRPM1 NXF4 HOXD1 FCRL4 RPLP0P2 RP11-59E19.3 PAK1IP1 PIRT SPATA31D5P PSG11 MRPL57 PUS3 MEFV TSPAN2 RP5-1000K24.2 MIPEPP2 KIF3A ZNHIT3 RP11-204E4.4 OR5D13 ZIC1 PPY HTN3 XKR4
PCDHGB6 C18orf63 OR51F2 GPR26 ZNF677 XPA GHC-1077H7.2 MAGEB18 RP11-1035H13.3 MTND1P31 DNAH8 EIF1B ADAM24P CXorf58 NCAN NME6 WTAPP1 ACTL11P GRXCR1 ZFRP1 AC008132.13 ZNF665 RP11-560L11.1 IL23R RP11-624J6.2
